Organism: Sus scrofa
Source: Gene Ontology annotations
Aspect: molecular function
Evidence codes: IEA electronic annotation

Genes annotated directly (1):
- ZDHHC9: enables, IEA

GO term: Ras palmitoyltransferase activity
Catalysis of the reaction: palmitoyl-CoA + protein-cysteine = S-palmitoyl protein + CoA, specific for Ras proteins.
Identifier: GO:0043849
Synonyms: Ras protein acyltransferase activity
Parent terms: is a protein-cysteine S-palmitoyltransferase activity
